# NR1D2 (nuclear receptor subfamily 1 group D member 2)

Organism: Homo sapiens
Source: ChEA3 tissue library, all tissues
Content: genes co-expressed with the factor in samples of this tissue

Co-expressed genes (300):
RPS3AP40, TEF, EFR3A, NR1D1, SETD7, IL1R1, PTPN11, RP11-58C22.1, MBNL2, SLK, KLF9, TEAD1, PER3, KIF13A, PPP3R1, BTBD1, RALGAPB, ZFP91, AFF4, NEK7, ITPRID2, DST, FYCO1, ATP2A2, ERBIN,
UBR3, RAD23B, RNF11, IDS, COBL, ARHGEF12, HECTD1, ZYG11B, BLTP1, IPO7, SIK3, MPRIP, ABLIM1, UHMK1, AKAP11, NFE2L1, ARPP19, ENPP7P7, ARHGAP35, KCNMA1, UBQLN1, ZFYVE9, ZNF664, PPP3CB, KTN1,
FAM168B, ESYT2, ZBTB4, KIF1C, SPTBN1, PDP1, MAP4, SYNPO, ABCG1, NCKAP1, EIF4B, RNF169, TNKS2, ZCCHC24, DYNLL2, BPNT2, KIF5B, TMEM245, CLTC, MED13, DYNC1H1, CAST, TXLNB, SLC6A17, PPP1R3A,
PRNP, DCAF6, ZC3H11A, PPP1R3C, PURB, UBE3C, HIVEP2, PHKA1, MED13L, ARHGAP29, SGMS2, CASQ1, AMPD1, AHNAK, XIRP2, OPTN, HIPK3, GNG12, YPEL2, NDRG2, YWHAG, BTBD3, FBXO32, CA3, OBSCN,
GPD1L, SLAIN2, CDC50A, USP24, TM9SF3, MID2, RASGRF1, WDFY3, SCN1B, VPS13D, GABARAPL1, CDC42BPB, ARFGEF2, MYOZ1, ZDHHC20, SORT1, SBDS, MYPN, CACNA1S, ZBED6, TSPYL2, CREBL2, SP1, PYGM, STRN,
ABLIM2, USP13, AC013461.1, RANBP2, THRA, CMYA5, SHISA4, TRIP12, TMEM38A, RGPD6, CRYBG3, KITLG, WNK1, ZBTB18, ZBTB47, MYOT, SVIL, NFIX, TWF1, ANKH, ZHX3, CH17-472G23.4, FAT1, MPP7, PPTC7,
ILRUN, RYR1, CLIP1, CACNA2D1, BCL2L2, RP11-766F14.2, LMTK2, C10orf71, HSPB8, IL6ST, SECISBP2L, NT5C1A, MYH2, ECPAS, CPE, BHLHE41, PTP4A2, TRDN, TRAPPC10, ATP2A1, MTURN, ARHGAP5, ATP11B, MYBPC1, NEB,
ENDOD1, NACC2, IGIP, SCN4A, MFSD6, SAMD4A, PAFAH1B1, C6orf89, TNFSF11, AHCYL1, IL4I1, LMOD2, PPM1A, ASPH, CRY2, FAM3C, CORO6, KLHL41, HDLBP, AGL, WWP1, SPOCK2, PTCHD3, PDE4DIP, AMIGO1,
TAB2, SMCO1, PSD3, MYF6, FAM168A, SKI, SLN, RHOQ, TMOD4, ROCK2, MYBPC2, OGDH, KLHL38, JMY, DUSP3, UBL3, ZMYND11, JPH2, HERC1, LONRF2, PCGF5, DNAJB2, SLC38A2, DLG1, FHL1,
KCNA2, SYPL2, SYT7, NFAT5, RASSF8, KCNJ12, SOCS5, RAB5B, CDKN1B, PTAR1, TNNI2, PDS5A, PURA, SNX9, MYLK2, CBLN3, MEF2D, ARHGAP21, PIK3CA, ANKRD23, SNAP25, WASL, NR3C1, DHRS7C, ATP2B2,
MTUS1, CKM, MEF2A, SLC20A2, MXRA7, PIK3C2A, RLIM, MYADML2, SLC41A1, SGSH, ALCAM, EEIG1, NPTN, RAB11FIP5, PPDPFL, SPTAN1, TPPP, APOBEC2, ATP1A2, LYNX1, MTPN, FAM199X, PGM1, SYNJ1, RAB3GAP1,
CLCN3, PRKCE, NUFIP2, UBE2H, MACF1, PANK3, OSBP, AP1G1, DOCK9, TOMM20, PAPSS2, SMTNL1, LGI3, SCN4B, PEBP4, ICE1, TRIM54, TMOD1, ATP2B4, TMED7, KCTD11, CAMSAP2, EPS15, CBX7, TNNT3
